# HOXB7 (homeobox B7)

Organism: Homo sapiens
Source: ChEA3 tissue library, fibroblast
Content: genes co-expressed with the factor in samples of this tissue

Co-expressed genes (300):
NUDT22, RP9, SNTG1, FBXL12, FIMP1, TEKT3, CAMK2A, ACCS, DNAJC8P1, GTPBP8, ZC3H15, HOXB6, RAB6D, THTPA, CHCHD2P6, ART4, ADAM3A, HBG1, P4HA3, HOXB2, AP000281.1, PCMTD1, ZNF579, RPL31P11, CCT6B,
PTGDR2, RP11-467I20.3, ARPC2, GSTO1, TPRKB, RPL13AP17, NICOL1, TBCB, RP11-254G11.1, HOXA4, ATP5MK, CTC-543D15.1, C2orf76, CAMK1, MUC12, PSMA7, PSMB1, GNG5, FAM221B, RASGRF2, PRELID1, FTSJ1, NDUFAB1, CLTA, SH3BGRL3,
SIX1, AAMDC, SPINK1, S100A10, BRAP, NDUFB2, AKIRIN2, GUK1, TMSB4X, PYURF, TMEM11, HOXB5, DMAC2, FKBP2, KRT10, GLRX2, MRPL20, NOS3, TIMP1, CIB1, CSNK2B, GLRX3, DNPH1, NDUFA1, ATP6V1F,
CARD16, YIF1B, PRADC1, RPUSD3, TMEM147, RTL8C, RP11-367E12.4, MRPL34, POU5F2, RALA, RAD51, YIF1A, SRP19, GTF2A2, NDUFB10, NAA10, S100A16, PDCD6, AP3S1, KDELR2, RHOC, CTB-50L17.14, COX5A, CNPY2, LRRC17,
NME4, TNFSF4, CD59, OST4, SSU72, NAGK, PPA1, TPGS1, HSD17B10, TRAPPC2L, YWHAQ, PSMD14, NDUFS8, HACD1, PDCD5, PSMC1P1, NCBP2AS2, C11orf24, GTF3C6, RAB2A, SNX3, SLC35E4, TAGLN2, LAMTOR5, UQCRQ,
ATP6V0E1, CHCHD2, CNN3, EMP3, MIEN1, WDR83OS, TMEM160, EMC6, UBE2F, CAVIN3, DCTN6, RAB1A, NPC2, COMMD3, AKR7A2, HINT2, UBL5, COPE, TRMT112, CARD19, APRT, PEX14, RRAGA, REX1BD, COPS6,
RAC1, TSPAN3, ACOT7, BLOC1S2, WNT16, MRPS11, MTFMT, ARPC5, NOA1, SDF2L1, DCXR, GP1BB, MTCH2, NDUFS5, TOR1A, CYC1, TFG, H3-3B, DPY30, BAD, PCMT1, DCTN3, MCUR1, MPV17L2, NDUFA8,
SLIRP, EXOSC4, SLC38A5, BLOC1S4, MYDGF, WSCD2, UBL4A, ITGA1, SPATC1L, CHFR, CLIC1, RP11-302I18.1, CMTM7, DPM2, PPP1R14A, RPP14, METTL23, CMAS, NOP10, MRPL51, RMND5B, EMC4, COMMD9, PHKG2, OVCA2,
MTMR1, SH3BGRL, DGCR6L, NME1, LAMTOR2, RP11-73B2.3, LSM4, TMEM14B, TMEM70, RTL8A, RP11-427G18.1, RP11-692C24.3, SBDS, TOMM5, RP11-89K18.1, PDLIM4, FEZ1, FAM174C, COMMD7, MRPL22, PRSS3, NENF, UQCRH, RP11-528A4.3, NXT1,
MRPL48, CYSTM1, TSPY21P, SIVA1, CNBP, FBP2P1, TIMM23, ATP6V0B, IGFBP6, LL22NC03-30E12.10, ANXA5, MINAR2, HOXB3, RAB32, METTL26, C1orf50, MRPL57P1, FAM166AP10, GFUS, TMEM219, AC010141.6, RP11-173M1.3, CREB3, RARRES2P5, GU182352.1,
ARAFP2, BUD31, C18orf32, BLVRB, TSPY15P, PSMD7P1, GTF3A, RPL23P4, HEXB, RP11-344A7.1, AC006335.10, RP13-526J3.1, FAM32A, S100A13, OR10AK1P, FAABTP, ATP5MG, RP3-491M17.1, LURAP1L, LY96, RWDD1, IGKV3D-31, RP11-796L2.1, CTD-2616J11.15, RP11-29A2.1,
MORN2, FTH1P6, COL11A2P1, MTND3P8, CUL2, AC006548.26, AP006288.1, RP11-1118M6.2, AC006509.4, IGLV10-67, IGLJ5, AC010086.5, IGKV2D-26, LLNLR-285B5.1, RP11-1299A16.1, FLYWCH2, LL22NC03-48A11.14, DEFB108A, RAB9AP1, RAB9AP3, ZYXP1, RP5-824H1.1, BEX3, FXYD6P3, RP11-586K12.5
